Organism: Macaca mulatta
Source: Gene Ontology annotations
Aspect: biological process
Evidence codes: IBA biological aspect of ancestor; IEA electronic annotation

Genes annotated directly (2):
- APOC1 (apolipoprotein C1): involved in, IBA; IEA
- APOC1A: involved in, IBA

Genes annotated directly: involved in, IEA (14):
- CIDEA (cell death inducing DFFA like effector a)
- ALK (ALK receptor tyrosine kinase)
- APOA2 (apolipoprotein A2)
- TNF (tumor necrosis factor)
- CIDEC (cell death inducing DFFA like effector c)
- HCAR1 (hydroxycarboxylic acid receptor 1)
- INS (insulin)
- ACACB (acetyl-CoA carboxylase beta)
- PLIN5 (perilipin 5)
- PDE3B (phosphodiesterase 3B)
- ENDOU (endonuclease, poly(U) specific)
- IL1B (interleukin 1 beta)
- PRKAA1 (protein kinase AMP-activated catalytic subunit alpha 1)
- ADRA2A (adrenoceptor alpha 2A)

Further genes annotated to more specific terms (6):
PLIN1, ETFBKMT, SORL1, A0A5F8AAQ7, PAK4, AKT1

GO term: negative regulation of lipid catabolic process
Any process that stops, prevents, or reduces the frequency, rate or extent of the chemical reactions and pathways resulting in the breakdown of lipids.
Identifier: GO:0050995
Synonyms: down regulation of lipid catabolic process; down-regulation of lipid catabolic process; downregulation of lipid catabolic process; negative regulation of lipid breakdown; negative regulation of lipid catabolism; negative regulation of lipid degradation
Parent terms: is a negative regulation of catabolic process; is a negative regulation of lipid metabolic process; is a regulation of lipid catabolic process
Regulates: negatively regulates lipid catabolic process
Child terms with annotated genes: negative regulation of triglyceride catabolic process (6); negative regulation of phosphatidylcholine catabolic process (1); negative regulation of fatty acid beta-oxidation (4)
